# Bsn

Organism: Mus musculus
Source: miEAA, miRTarBase mature

microRNAs (25):
mmu-miR-377-3p, mmu-miR-466o-3p, mmu-miR-466c-3p, mmu-miR-5119, mmu-miR-1b-5p, mmu-miR-24-3p, mmu-miR-101b-3p, mmu-miR-467g, mmu-miR-466a-3p, mmu-miR-466d-3p, mmu-miR-144-3p, mmu-miR-329-3p, mmu-miR-218-5p, mmu-miR-466m-3p, mmu-miR-466e-3p, mmu-miR-466p-3p, mmu-miR-466h-3p, mmu-miR-297b-3p, mmu-miR-342-3p, mmu-miR-9-5p, mmu-miR-362-3p, mmu-miR-466i-3p, mmu-miR-101a-3p, mmu-miR-466f-3p, mmu-miR-466b-3p
